apoptotic process
Macaca mulatta, Gene Ontology annotations

A programmed cell death process which begins when a cell receives an internal (e.g. DNA damage) or external signal (e.g. an extracellular death ligand), and proceeds through a series of biochemical events (signaling pathway phase) which trigger an execution phase. The execution phase is the last step of an apoptotic process, and is typically characterized by rounding-up of the cell, retraction of pseudopodes, reduction of cellular volume (pyknosis), chromatin condensation, nuclear fragmentation (karyorrhexis), plasma membrane blebbing and fragmentation of the cell into apoptotic bodies. When the execution phase is completed, the cell has died.

Identifier: GO:0006915
Synonyms: apoptotic cell death; apoptotic programmed cell death; programmed cell death by apoptosis
Parent terms: is a programmed cell death
Child terms with annotated genes: inflammatory cell apoptotic process (1); apoptotic mitochondrial changes (35); muscle cell apoptotic process (3); myeloid cell apoptotic process (2); glial cell apoptotic process (2); anoikis (5); neuron apoptotic process (20); leukocyte apoptotic process (11); endothelial cell apoptotic process (3); mesenchymal cell apoptotic process (1); apoptotic signaling pathway (184); execution phase of apoptosis (36); apoptotic process in response to mitochondrial fragmentation (1); melanocyte apoptotic process (1); apoptotic process involved in development (9); epithelial cell apoptotic process (8)
Aspect: biological process
Evidence codes: IBA biological aspect of ancestor; IEA electronic annotation; ISS sequence or structural similarity

Genes annotated directly (1):
- PLSCR1 (phospholipid scramblase 1): involved in, ISS

Genes annotated directly: involved in, IEA (90):
APAF1, ATF2, BAD, BAG6, BCL10, BCL2, BCL2L1, BCL2L11, BCL2L13, BCL2L14, BCL2L2, BIK, BIRC6, BMF, BOK, BRAT1, C19H19orf12, CASP8, CIB1, CTSH, CUL3, DAP3, DAPK1, DAPK2, DAPK3,
DDIT3, DEDD, DEDD2, DFFB, DIABLO, EMP2, EMP3, EP300, ERCC2, ERCC3, FAS, FASLG, FASTKD2, FOXO1, GRAMD4, GZMM, IFI27, IFI27L1, IFI27L2, IFI6, IL1A, IL2RA, IRF1, KAT5, KREMEN1,
LOC713572, MARCKS, MCM2, MDM2, MELK, MYD88, NOTCH2, NSG1, OGT, PAEP, PAK4, PAK5, PAK6, PARP1, PAWR, PBLD, PMAIP1, PMP22, PPARD, PPP1R13B, PRICKLE1, PRKCD, RB1, RIPK2, RNF152,
SAV1, STAMBPL1, STK3, TBX2, TFPT, TGFBR2, TNFRSF1A, TNFRSF21, TNFRSF9, TNFSF12, TP53, TP53I3, TP63, TP73, XAF1

Genes annotated directly: involved in, IBA (15):
- ATCAY (ATCAY kinesin light chain interacting caytaxin)
- BNIP2 (BCL2 interacting protein 2)
- BNIPL (BCL2 interacting protein like)
- CASP10 (caspase 10)
- CASP2 (caspase 2)
- CASP4 (caspase 4)
- CASP5 (caspase 5)
- CASP6 (caspase 6)
- CASP7 (caspase 7)
- CFLAR (CASP8 and FADD like apoptosis regulator)
- DDIT4 (DNA damage inducible transcript 4)
- F7FL02
- PDCD2L (programmed cell death 2 like)
- PRUNE2 (prune homolog 2 with BCH domain)
- TRAF7 (TNF receptor associated factor 7)

Genes annotated directly: involved in, IEA; ISS (4):
FADD, PPIA, RIPK1, STK4

Genes annotated directly: involved in, IBA; IEA (8):
PLSCR3, AIFM1, TCHP, CIDEB, CIDEC, CASP3, CIDEA, CYFIP2

Genes annotated directly: involved in, IEA; IBA (4):
RELT DFFA PIDD1 CASP9

Further genes annotated to more specific terms (207):
ACVR1B PDK1 BCL2L10 GNB1L HIPK1 TMEM117 BCL2A1 SNW1 STK25 RYR2 SELENOK PDK2 JMY SMAD3 SGPL1 ACVR1C MAP3K5 LOC718576 ATP2A3 PPP2R1B DICER1 NODAL DAPL1 TAOK1 XKR4
GPER1 MAP2K4 INHBA PRKDC LOC718594 LONRF2 NR3C1 MYBBP1A ITPR1 SIX3 CTSD DIDO1 SLC1A1 BLCAP ERO1A DNASE2 NOL3 GSK3B XKR7 EXOG SLIT3 IKBKE PYCARD ERN1 FAP
PTGIS LAPTM5 LMTK1 LGALS12 NAE1 A0A1D5QGH4 CLEC7A TRPC5 KLC1 AIFM3 NAIF1 CHEK2 BMPR2 TP53BP2 CRIP1 CDK5RAP3 FNIP2 TOPORS TNFSF10 CDIP1 SLFN12 SHH CDK5 HIPK2 RNF186
ITGAV ATF4 VPS54 TRIB3 RHOT2 TNFRSF10A GLI3 G0S2 TNFRSF1B ERBB3 ATM FOXL2 HTRA2 TNF EDNRA POU4F1 DDX47 XKR8 SLIT2 NXPE3 HSPD1 GSN LOC114675515 NPR2 PDCD10
ZPR1 TM2D1 TUBA4A LOC693438 STPG1 FGFR3 RNF41 CEBPB HIC1 BBC3 GGCT DNASE2B ARL6IP5 BAP1 IL6 BID DNM1L FHIT EPHA2 ERBB4 PML TGFB2 CYP1B1 CDKN1A SMAD4
ERN2 TSC2 HINT1 ANXA6 DDX3X SFN ACAA2 DYRK2 TOP2A DAB2IP CARD9 TMEM109 A0A1D5QE29 DELE1 HIP1 GABARAP TRADD LMBR1L EBF4 FAM162A CCAR2 VDAC2 PTPMT1 BAG3 CECR2
BAX HIP1R NLRP1 CUL2 SIVA1 MOAP1 QRICH1 DNAJC10 MLLT11 RHOT1 P2RX4 TGFB1 GSKIP PHLDA3 IFNG STK24 CAPN10 CHAC1 DDX5 ZNF622 BAK1 BNIP3 UACA BRSK2 SIRT1
NGFR IFI16 ATP2A1 MCL1 STK11 IER3 CRADD CUL1 DAXX IL12A BNIP3L PDPK1 CASP8AP2 CASP12 RPS27L E2F1 RRP8 CTF1 BNIP1 AIFM2 TNFRSF10B DAP PDE3A SYK ATN1
ATG3 SIK1 DNASE1L3 MAP3K7 AEN A0A1D5Q6Q1 PLSCR2
